Organism: Homo sapiens
Source: Harmonizome dataset PID Pathways
Set type: pathway
Association: protein-pathway associations from curated pathways
Measurement: association by literature curation

Genes (54):
- IKZF3 (IKAROS family zinc finger 3)
- PTPN11 (protein tyrosine phosphatase non-receptor type 11)
- MAPK1 (mitogen-activated protein kinase 1)
- IL2 (interleukin 2)
- LCK (LCK proto-oncogene, Src family tyrosine kinase)
- SYK (spleen associated tyrosine kinase)
- STAM2 (signal transducing adaptor molecule 2)
- DOK2 (docking protein 2)
- FOS (Fos proto-oncogene, AP-1 transcription factor subunit)
- SHC1 (SHC adaptor protein 1)
- STAT5B (signal transducer and activator of transcription 5B)
- STAT1 (signal transducer and activator of transcription 1)
- FYN (FYN proto-oncogene, Src family tyrosine kinase)
- MAPK9 (mitogen-activated protein kinase 9)
- MAP2K1 (mitogen-activated protein kinase kinase 1)
- PTK2B (protein tyrosine kinase 2 beta)
- STAM (signal transducing adaptor molecule)
- IFNG (interferon gamma)
- PRKCB (protein kinase C beta)
- GAB2 (GRB2 associated binding protein 2)
- CDK2 (cyclin dependent kinase 2)
- MYC (MYC proto-oncogene, bHLH transcription factor)
- NRAS (NRAS proto-oncogene, GTPase)
- STAT5A (signal transducer and activator of transcription 5A)
- IRS1 (insulin receptor substrate 1)
- IRS2 (insulin receptor substrate 2)
- RAF1 (Raf-1 proto-oncogene, serine/threonine kinase)
- MAPK11 (mitogen-activated protein kinase 11)
- BCL2 (BCL2 apoptosis regulator)
- JAK3 (Janus kinase 3)
- IL2RG (interleukin 2 receptor subunit gamma)
- IL2RA (interleukin 2 receptor subunit alpha)
- STAT3 (signal transducer and activator of transcription 3)
- HRAS (HRas proto-oncogene, GTPase)
- MAPKAPK2 (MAPK activated protein kinase 2)
- IL2RB (interleukin 2 receptor subunit beta)
- SOCS2 (suppressor of cytokine signaling 2)
- MAPK3 (mitogen-activated protein kinase 3)
- MAPK8 (mitogen-activated protein kinase 8)
- GRB2 (growth factor receptor bound protein 2)
- SOS1 (SOS Ras/Rac guanine nucleotide exchange factor 1)
- PIK3CA (phosphatidylinositol-4,5-bisphosphate 3-kinase catalytic subunit alpha)
- RHOA (ras homolog family member A)
- SOCS3 (suppressor of cytokine signaling 3)
- PPP2R5D (protein phosphatase 2 regulatory subunit B'delta)
- PRKCE (protein kinase C epsilon)
- CISH (cytokine inducible SH2 containing protein)
- SOCS1 (suppressor of cytokine signaling 1)
- JAK1 (Janus kinase 1)
- JUN (Jun proto-oncogene, AP-1 transcription factor subunit)
- MAP2K2 (mitogen-activated protein kinase kinase 2)
- MAPK14 (mitogen-activated protein kinase 14)
- RASA1 (RAS p21 protein activator 1)
- PIK3R1 (phosphoinositide-3-kinase regulatory subunit 1)

Gene list: IL2-mediated signaling events
Link: http://public.ndexbio.org/#/network/a2a1883c-6193-11e5-8ac5-06603eb7f303
